Organism: Homo sapiens
Source: Gene Ontology annotations
Aspect: biological process
Evidence codes: IBA biological aspect of ancestor; IEA electronic annotation; ISS sequence or structural similarity

Genes annotated directly (4):
- PACS1 (phosphofurin acidic cluster sorting protein 1): involved in, ISS; IEA
- TNFSF13 (TNF superfamily member 13): involved in, IBA
- TNFSF13B (TNF superfamily member 13b): involved in, IBA
- WDR37 (WD repeat domain 37): involved in, ISS; IEA

Further genes annotated to more specific terms (43):
- MEF2C (myocyte enhancer factor 2C)
- GPR15LG (G protein-coupled receptor 15 ligand)
- PSMA7 (proteasome 20S subunit alpha 7)
- RIPK3 (receptor interacting serine/threonine kinase 3)
- PPP2R1A (protein phosphatase 2 scaffold subunit Aalpha)
- DOCK10 (dedicator of cytokinesis 10)
- TRAF3IP2 (TRAF3 interacting protein 2)
- PSMA3 (proteasome 20S subunit alpha 3)
- PSMB8 (proteasome 20S subunit beta 8)
- NCKAP1L (NCK associated protein 1 like)
- CAMLG (calcium modulating ligand)
- GAPT (GRB2 binding adaptor protein, transmembrane)
- PSMA5 (proteasome 20S subunit alpha 5)
- LYN (LYN proto-oncogene, Src family tyrosine kinase)
- PSMB10 (proteasome 20S subunit beta 10)
- PSMB2 (proteasome 20S subunit beta 2)
- FOXN1 (forkhead box N1)
- PMAIP1 (phorbol-12-myristate-13-acetate-induced protein 1)
- AIM2 (absent in melanoma 2)
- DOCK11 (dedicator of cytokinesis 11)
- PPP2CA (protein phosphatase 2 catalytic subunit alpha)
- ZC3H8 (zinc finger CCCH-type containing 8)
- PSMB3 (proteasome 20S subunit beta 3)
- PSMA1 (proteasome 20S subunit alpha 1)
- JAK3 (Janus kinase 3)
- TNFSF14 (TNF superfamily member 14)
- SIVA1 (SIVA1 apoptosis inducing factor)
- PSMA6 (proteasome 20S subunit alpha 6)
- PSMB9 (proteasome 20S subunit beta 9)
- FAS (Fas cell surface death receptor)
- PSMB11 (proteasome subunit beta 11)
- LGALS2 (galectin 2)
- TNFRSF13B (TNF receptor superfamily member 13B)
- SIT1 (signaling threshold regulating transmembrane adaptor 1)
- PSMA2 (proteasome 20S subunit alpha 2)
- MIR17HG (miR-17-92a-1 cluster host gene)
- PSMB4 (proteasome 20S subunit beta 4)
- FADD (Fas associated via death domain)
- TNFAIP3 (TNF alpha induced protein 3)
- PSMB1 (proteasome 20S subunit beta 1)
- PSMA4 (proteasome 20S subunit alpha 4)
- AKT1 (AKT serine/threonine kinase 1)
- FOXP3 (forkhead box P3)

GO term: lymphocyte homeostasis
The process of regulating the proliferation and elimination of lymphocytes such that the total number of lymphocytes within a whole or part of an organism is stable over time in the absence of an outside stimulus.
Identifier: GO:0002260
Parent terms: is a leukocyte homeostasis
Child terms with annotated genes: B cell homeostasis (11); T cell homeostasis (33)
